# RCC-FG2

Organism: Homo sapiens
Source: Enrichr library DepMap CRISPR GeneDependency CellLines 2023
Set type: genes whose CRISPR knockout reduces the fitness of a cancer cell line
Resource: https://depmap.org/

Genes (471):
CCDC47 RILP MIX23 EMC4 PARVB RND1 ICE2 NFATC2IP RPL15 COMT RPL23A LST1 UFM1 LRRC37B RRN3 USP18 RCOR2 KCNA10 FCGR1A AMY2A DIAPH3 PCNP CCDC93 HSF1 TLN1
NFYA MAEA XAGE3 MOV10 ATAD5 ZC3H3 POM121 INTS4 LAMTOR1 OTUD5 GGTLC1 ZNHIT1 RRP36 CUL2 DAZL FAAH HOXC13 PRPF39 JUN CRYGD CBX1 NFE2L2 BCAR1 BAP1 RCC1L
BCL7C NFKBIE ARHGEF5 SUZ12 E2F3 EXOC2 VPS16 EPOP CACNB1 SOCS3 SLC25A41 INHBE MAPK14 KIF18B C2orf68 MED19 GGNBP2 TRMT10C CIMAP3 PRKAR1A ANAPC13 DLG5 FEM1B EIF5B EAF1
VANGL2 H3C11 ARID4A KRABD5 ATP23 FBLIM1 CPAMD8 TAF4 DCAF6 RDM1 UNC50 UBA5 BCL10 TDRD10 FAF2 HPCAL4 BTAF1 CDH2 CRK NMS H4C2 HNRNPA1L2 MEIOC SSX5 ILK
CEPT1 LUC7L2 NECTIN4 AKT1 COG6 SPTSSA LTB4R RPL7L1 H1-2 HLA-C POLR3D ZFX C17orf75 GNB2 TAF13 RPS10 ARHGEF7 FZR1 ASH2L CDC25B UVRAG C1QBP GPI ARF1 CXADR
IPPK TJAP1 PDCL3 ARPC2 HAPSTR1 KDM8 ZNF506 ZNF468 NRDC COMMD3 CDK6 LIG1 WDR70 SCAF11 UBC PIK3CB SNAP29 INTS15 TXNDC9 SRCIN1 VTI1B GSTM2 UTP14A KIF2C MRM1
SMARCD1 PKN2 GJA3 LGALS9 RAB1A TAF1D DDN KRTAP10-9 GON4L LCE1F SSBP3 TRAPPC13 TSC22D2 PNKP MRPS31 TMEM167A SCAF1 ZNF273 CHD2 MEX3A XYLT2 RAPGEF1 MGAT2 GLYR1 RPL36A
WAPL FRS3 TEX44 SVBP SCYL1 PPCS RHOA UFL1 SHLD2 ERLN CCND3 SPRR1B NACA2 ALOX5 ESYT1 KLRC2 ESCO2 PRRC2A NSRP1 CEP104 DNAJC19 SOWAHC POLR1D SLC2A1 RSPH9
POGZ CCDC12 IER3IP1 TDP2 HNRNPA1 RELA EIF1AY HNF1B SMARCA4 WDR73 CLTCL1 CTDNEP1 SMARCC2 TBC1D10C INTS13 PDCD5 CEP97 KCNJ9 MRGPRX3 EXTL3 CYP4B1 PNISR LTF NASP CCDC22
CAB39 CKAP2 YPEL1 DUXA ZC3H13 RAB11A RAB10 RAB7A VPS54 NUDT17 EARS2 PEAR1 ZFP36L1 VPS52 INTS10 CNOT7 YIPF5 ZFP36L2 SLC39A10 ZBTB7A PIK3R4 TIPARP H2AC7 SEC62 TBX1
CTSK SCNM1 CXCL2 PTP4A1 NFE2L3 RPS2 BRD2 THEM5 COP1 GOT2 METTL1 HEATR6 GMNN PTK2 RPL6 HECTD1 CYFIP1 CFDP1 TNPO1 TGFBRAP1 MEAF6 FAM222B RFC1 ABHD15 FAR2
DROSHA SPECC1L PEX11B NCLN ARMH1 GAB4 OLA1 YTHDF2 LENG8 ALG5 ALDH9A1 KATNB1 PDZK1IP1 ADH5 RHOG C18ORF21 CDC42SE1 HOXC4 GOSR1 FAM91A1 MKRN1 SLC25A5 SOS1 EXTL2 FRS2
HOXD13 PDCL SMCHD1 FANCM PTPN1 ZFP69 RPL35A RGL4 RANBP1 AVPR1A RPL21 CD86 C19orf25 APH1A EDF1 FAAP20 CERS2 YWHAZ NUP58 HAPLN2 TSEN34 CIART KRT8 HMGCLL1 HJV
MATR3 RIPK3 ZNF687 VCL CEACAM6 CD48 TPRKB ARNT ARPP19 MED23 AGAP2 SLMAP WDR36 CKS2 EXOC7 PARD6B ABHD11 KPNA6 TRIM61 PAX8 EMC1 RPL13A MMGT1 SNRPD3 FGFR1OP2
GOLT1B MGAT4A KXD1 ZZZ3 STARD7 MED7 PRRC2C GIGYF2 ZNRD2 SAP130 UBE2S SUMO2 LCN15 GPAT2 TMEM11 MAPKAP1 CA5A CARM1 PRPH TMT1A YEATS2 CHD8 ARHGAP11A MGAT1 NFRKB
MCTS1 TSGA10 HLA-A DRAP1 MRPL16 DICER1 RBM15 COG2 SLX9 LAMTOR4 LCE2C UFC1 NSMCE2 DCTN1 BRI3 UCHL5 HSD3B1 NCKAP1 ATP13A1 PIK3R2 ITGAV H2AC8 UBE2H EXOC8 COXFA4
C3orf38 ZNF2 ELF1 RNF168 MYO1H EEF1A1 WWTR1 SIVA1 TADA3 GGT1 BRAT1 TCERG1 CITED4 RPSA ZFC3H1 EIF5AL1 ZNF658 TADA2A INTS14 EP300 RICTOR MBTD1 RSAD1 RBM10 PDZD4
KMT2D NDE1 ERCC6L FGFR1 RBP3 KRTAP5-1 ITGB5 VPS29 EPHX4 ALDOC CLK2 ZRANB2 MCIDAS SEPHS2 CBLL1 H4C4 RRAGA AKIRIN1 LAMTOR5 AKR1B15 METTL17 CADM4 CSDE1 GP1BB UBR5
DIDO1 PC EFR3A ABCA4 GRAP KCNC1 EHMT2 MED10 KRTAP21-1 CTAGE1 ZNF366 AQP7 PRKAG1 SDHAF2 ALX3 FERMT2 SMG1 MDM2 BARD1 CNOT2 HAO2
